Organism: Homo sapiens
Source: CellMarker 2.0
Tissue: Lymphoid tissue
Condition: Melanoma

Marker genes (2):
- MS4A1 (membrane spanning 4-domains A1): experiment (PMID 34083791)
- CD19 (CD19 molecule): experiment (PMID 34083791)

Cell type: B cell, Lymphoid tissue, Melanoma
Cell Ontology: CL:0000236
Papers: Spatial transcriptomics at subspot resolution with BayesSpace. Nature biotechnology 2021 (PMID 34083791)
